PE(P-16:0/15:0)
Homo sapiens, Harmonizome dataset HMDB Metabolites of Enzymes

Link: http://www.hmdb.ca/metabolites/HMDB11337
Set type: metabolite
Association: protein-metabolite associations by manual literature curation
Measurement: association by literature curation

Genes (30):
- ATP8B4 (ATPase phospholipid transporting 8B4 (putative))
- ATP8B2 (ATPase phospholipid transporting 8B2)
- ATP11A (ATPase phospholipid transporting 11A)
- PLSCR5 (phospholipid scramblase family member 5)
- PEBP4 (phosphatidylethanolamine binding protein 4)
- PLD3 (phospholipase D family member 3)
- PLTP (phospholipid transfer protein)
- ATP8B3 (ATPase phospholipid transporting 8B3)
- ATP8B1 (ATPase phospholipid transporting 8B1)
- PLSCR2 (phospholipid scramblase 2)
- ATP10A (ATPase phospholipid transporting 10A (putative))
- PLSCR1 (phospholipid scramblase 1)
- PEBP1 (phosphatidylethanolamine binding protein 1)
- ATP8A2 (ATPase phospholipid transporting 8A2)
- PISD (phosphatidylserine decarboxylase)
- ATP11B (ATPase phospholipid transporting 11B (putative))
- CEPT1 (choline/ethanolamine phosphotransferase 1)
- PLD2 (phospholipase D2)
- ATP10D (ATPase phospholipid transporting 10D (putative))
- ATP9A (ATPase phospholipid transporting 9A)
- SELENOI (selenoprotein I)
- ATP11C (ATPase phospholipid transporting 11C (ATP11C blood group))
- NAPEPLD (N-acyl phosphatidylethanolamine phospholipase D)
- PLD4 (phospholipase D family member 4)
- ATP8A1 (ATPase phospholipid transporting 8A1)
- ATP10B (ATPase phospholipid transporting 10B (putative))
- PLD1 (phospholipase D1)
- PLSCR3 (phospholipid scramblase 3)
- PLSCR4 (phospholipid scramblase 4)
- ABHD4 (abhydrolase domain containing 4, N-acyl phospholipase B)
